C5orf30
Homo sapiens, miEAA, miRTarBase mature

microRNAs (27):
hsa-miR-192-5p hsa-miR-194-3p hsa-miR-19a-3p hsa-miR-19b-3p hsa-miR-215-5p hsa-miR-302a-3p hsa-miR-302b-3p hsa-miR-302c-3p hsa-miR-302d-3p hsa-miR-302e hsa-miR-372-3p hsa-miR-373-3p hsa-miR-3977 hsa-miR-4276 hsa-miR-4635 hsa-miR-519a-3p hsa-miR-519b-3p hsa-miR-519c-3p hsa-miR-520a-3p hsa-miR-520b-3p hsa-miR-520c-3p hsa-miR-520d-3p hsa-miR-520e-3p hsa-miR-520f-3p hsa-miR-526b-5p
hsa-miR-5693 hsa-miR-98-5p
